aorta hypoplasia
Mus musculus, Mouse Genome Informatics, Mammalian Phenotype annotations of single-gene genotypes

decrease in the number of normal cells in normal arrangement in the aorta, typically resulting in decreased size

Identifier: MP:0010541
Synonyms: aortic hypoplasia; hypoplastic aorta
Parent terms: is a abnormal aorta morphology
Child terms with annotated genes: aorta tubular hypoplasia (3)

Genes whose perturbation gives this phenotype (7):
- b2b464Clo: b2b464Clo/b2b464Clo PMID:28530678
- Dnm2 (dynamin 2): Dnm2<b2b2159Clo>/Dnm2<b2b2159Clo>
- Foxj1 (forkhead box J1): Foxj1<tm1Bph>/Foxj1<tm1Bph> PMID:16325766
- Hectd1 (HECT domain E3 ubiquitin protein ligase 1): Hectd1<b2b327Clo>/Hectd1<b2b327Clo>
- Hoxa3 (homeobox A3): Hoxa3<tm1Mrc>/Hoxa3<tm1Mrc> PMID:1673020
- Invs (inversin): Invs<inv>/Invs<inv> PMID:16325766
- Pcdha9 (protocadherin alpha 9): Pcdha9<b2b635.1Clo>/Pcdha9<b2b635.1Clo> PMID:28530678

Further genes annotated to more specific terms (3):
b2b251Clo Edn1 Ednra
